Gene list: Arid5a
Organism: Mus musculus (genes given as human orthologs)
Source: Harmonizome dataset JASPAR Predicted Mouse Transcription Factor Targets 2025
Set type: transcription factor
Association: target gene-transcription factor associations predicted using known transcription factor binding site motifs
Measurement: association by computational motif search
AT rich interactive domain 5A (MRF1-like). Members of the ARID protein family, including ARID5A, have diverse functions but all appear to play important roles in development, tissue-specific gene expression, and regulation of cell growth (Patsialou et al., 2005 [PubMed 15640446]).[supplied by OMIM, Mar 2008] (NCBI Entrez Gene Database, 10865)
Link: https://ncbi.nlm.nih.gov/gene/214855

Genes (1470):
VN1R5, OR8K3, PRAMEF7, PRL, SPIN2B, OR5P2, SYCP3, OR4C15, DEFA6, ZNF34, TAS2R14, OR4A16, ALYREF, OR5B3, OR8G5, OR14C36, IFNA7, CLDN34, H2AL3, SULT2A1, OR5H15, PRSS2, OR5T2, ZNF429, OR2AG2,
RBMY1D, MRGPRX1, OR4C16, OR5T3, OR8H3, SSX4B, OR7G2, OR10AG1, PCDHB5, SLC22A9, SLCO1A2, TAS2R13, EIF1AY, OR14A2, OR5AC2, CSTA, OR10G9, OR4C11, KLK1, OR4C46, VN1R4, OR2D2, OR5D3, OR4F17, OR5M11,
CD200R1, TRIM5, OR12D3, OR4L1, KLRC1, PCDHB4, OR4B1, ERMARD, OR7E24, CLEC4C, OR4S2, OR52N2, OR5AN1, OR2H1, GZMB, OR8K5, OR2L13, CYP4F12, OR7G1, OR2AJ1, OR4K15, PMEL, OR4C45, TAS2R10, OR2A14,
SPATA31F1, OR5W2, LOC107987479, FPR2, HSD3B1, NLRP4, SERPINA1, DYNLT2, MNDA, OR5M9, OR4D10, OR6C76, OR6C1, SERPINA3, PCDHA9, OR5L1, KRTAP13-3, KRTAP4-3, SPOP, REG1B, OR2T5, OR9K2, OR2T7, GBP6, OR5K2,
S100A9, OR5K4, OR5D18, OR8D2, OR6N2, OR5P3, TAAR8, AKR1B10, OR6C74, OR10W1, NLRP9, TCL1B, POTEA, OR8B12, SIRPB1, OR6C3, SERPINB9, GPR34, PCDHA4, CCDC172, PCDHB14, OR8B3, TENT5D, OR4X2, OR8U3,
OR10A3, LRRC19, MGAT4C, HDAC9, OR6F1, OR6C70, KLKB1, CD300LF, OR2AK2, OR5M1, PPP4R3C, OR7D4, CCL21, XCL1, OR10Q1, TGIF2LY, OR8G3, OR7A17, RNASE3, DMD, OR5AL1, OR5D14, KRTAP10-11, OR4A15, PLSCR1,
DEFB113, CLEC2D, OR4A47, LPA, OR51F1, GMNC, CDC5L, SPINK9, DNAH7, OR13C8, STRIT1, OR10A2, OR52N4, PRR23B, MNS1, OR51V1, TFAP2B, OR8D1, LILRB5, H4C15, ZNF780A, BCLAF3, GSDMC, DEFB110, ADAM20,
PHF11, TMPRSS15, ZNF845, CWC22, CCDC181, OR5K3, OR11G2, OR10D3, ZPLD1, OR1Q1, RPTOR, OR2Y1, GNGT1, OR2AP1, OR52A5, GLYAT, TFEC, PCDHA3, MMP1, RARB, CHORDC1, LNX1, ASB12, SPAM1, SPMIP1,
SRP54, CABS1, DCTN5, PALB2, OR1J1, OR2T1, RAMAC, CRISP3, MACC1, OR56B4, ATP6V1H, RGS20, GFRAL, GADD45GIP1, OR56B2, ANXA10, LIPF, OR7G3, CTAG1B, PCDHA5, MYH15, TEX26, HAVCR1, DLGAP1, AQP4,
OR2T35, UGT2A3, DUS4L, COG5, AADACL2, MAGEC3, HIF1AN, SLCO6A1, UGT3A2, H2BC13, TC2N, CCDC88A, OR4N5, SCML2, OR4K1, ZNF775, TMPRSS11D, BRCA2, TAX1BP1, PRR32, LRRC2, SOCS6, COPS2, CDC14A, LIPI,
KLRB1, ASIC5, OR9G4, CLEC1B, SLC1A3, IL36RN, OR3A1, IRGM, SLC4A10, OR13A1, SERPINB3, DNAH12, CLCA4, PCDHGA1, SCOC, GAPDH, CLDN17, OR11H7, TES, TMPRSS11F, UQCRB, EMC2, SMIM9, OR2A25, POLR3E,
MSANTD5, CSTF2T, NHLH2, OR4C6, OR1A2, OR56B1, RANBP2, OR8U1, PXYLP1, EVI2B, OR51L1, OR5I1, MRPS17, CYLC1, OR10X1, SORBS2, RXFP1, AKAP13, UGT1A3, DSPP, PDGFRL, LY6S, MAGEA10, SMIM31, ZNF892,
OVCH2, GEMIN8, CES1, LCE5A, KRT222, CMTR2, OR9G9, RANBP6, POT1, HM13, UGT2A2, FPGT-TNNI3K, F13B, PHF24, TMPRSS11A, MPC1L, DCSTAMP, OR13C3, OR4F29, BHMT, UQCRC1, AURKB, KBTBD6, POLR1A, TEX47,
SLC27A2, GALNT5, FBXW12, EIF4A2, TCHH, KDM5D, AGMO, CDH19, HEPH, OR5D16, ARHGEF33, MYO1E, OR9I1, ING5, MSTN, YTHDC2, KRT33A, VXN, CYP4F8, OR1J4, GBP4, PSMA8, RDX, RAD21L1, CYP2A7,
MAGEB5, ARHGEF6, SLC60A2, RGS18, APOL3, FAF1, ZNF510, AOC1, FAM9B, ADD3, ZNF474, PCDHGB5, CRISP1, ZNF282, RHAG, OR2W1, B4GALT4, ASB17, OR8I2, CKS1B, ACOT9, MPEG1, CAVIN4, TRIM43B, EPYC,
ARSK, ZKSCAN1, PABIR3, RPE65, STK24, OR10H3, MPG, ADGRG2, DMTF1, TEX15, CATSPERB, TNRC6A, PRIM1, ZNF561, SLFN11, ANKEF1, TRAPPC6A, BLOC1S3, ASDURF, OR5AP2, CRYZ, CCR1, TRAM1L1, MS4A3, LRTM3,
OR5F1, SGO2, IL1R1, SYNGAP1, ARHGEF7, CSNK1A1, ENTPD4, ALOXE3, ZNF274, ADCK2, DYM, BRIP1, CENPK, PPWD1, SEC22B, LANCL2, CSN1S1, PCDHGB4, PIGK, RORA, UBXN11, OR2F2, ENO1, GLP2R, MAP9,
BRMS1L, TRDN, EFCAB5, BNIP2, DDX11, KIDINS220, MAPRE2, GALNT15, ADAM7, FMO4, NPHP1, PNKP, SAXO5, PIK3C2G, LDHAL6B, ARL6IP5, ZNF383, C1QTNF7, CYB5A, FGB, OR6C65, UXT, GNAT3, SLC22A14, ALAS2,
CDH18, OR5B12, ARHGEF26, ATP10B, OR8K1, PTPN22, SERF1A, IL21, NAMPT, KRTAP4-5, BPIFA3, ACTR3B, TRIM55, MTNR1A, KRTAP15-1, IL36A, GTF2H2C, ATOH7, CLEC12A, PCDHA13, WHAMM, MMP12, ATP6AP2, KIF18A, METTL15,
OR4C12, SGF29, OR5V1, TSC22D4, SUFU, DAND5, MBOAT2, VMA21, LGMN, OR2V2, NCKAP1L, NEUROD6, CDH15, LURAP1L, EEF2K, SLFN12L, SLC14A2, OR6N1, PTCD3, HOXC11, OR5A2, MATCAP2, STAP1, LRP10, HOOK1,
LRRTM4, GPR21, TUSC3, SCN7A, TAAR5, RPTN, BMX, SLC25A43, TCEAL6, ARHGEF12, OTOA, OR56A3, WWP1, STK26, ECM2, FPR1, OR52N5, FKTN, OR2K2, PDE6H, OR1M1, CD36, EME1, MRPL41, OR5M8,
OR52R1, TMEM243, SEC16B, DIPK1C, CAPZA1, NR1H4, MRE11, SPG21, OTOL1, TSHB, NPSR1, OR10K1, PTPRQ, RUNX2, OR51F2, BTN3A1, DDX3Y, TNFRSF21, DHRS7B, SPTLC3, TAS2R46, TAS2R60, ANKRD40, CNBD1, OR1N1,
RSBN1, MICU3, KRTAP4-1, INS, ZBTB33, XKR9, SELENOM, OR10P1, ATP5MGL, FBXO34, MYBPC1, CCL23, ABO, TKTL2, OR6C6, OR5B21, ODAM, GIPC1, SPAG5, SMIM40, ISCA1, ZNF35, FSD1, LPL, RPLP1,
SERPINB2, PPBP, NUP43, FER1L6, SLC44A1, DSG4, RFTN2, GBA1, TIMMDC1, UBASH3B, STK31, STXBP4, TGM5, ITGBL1, PPY, CYP2R1, TIGD2, CELA3A, CYP3A5, SPAG17, GBP2, OAS1, TMEM52B, CHCHD4, PRPF6,
HTR1A, OR10J5, TTC23, IPO7, SMIM8, SACK1F, ADGRF5, ZKSCAN7, OR6K2, DUSP19, NUP35, SMIM10L1, CSRP1, SUPT3H, ARHGAP15, PGR, OPALIN, SYTL5, OBP2B, XIRP2, UCHL3, NDST4, OR14J1, BCL2L2, OR51B6,
TEX13D, DRGX, PRSS58, WDR35, KBTBD12, SFT2D1, PCDHGA5, GDPD4, H2AB2, HEMGN, VWA5A, HMGXB4, ZCCHC12, OR2A1, DAB2, UGT2A1, CSGALNACT2, NUTF2, GAD1, CNOT7, SLC18B1, CYP7A1, ANG, CPEB4, PABPC5,
PCDHB6, ABCB1, E4F1, PGP, PFKFB4, VHL, CUL1, CLEC9A, NME8, DENND3, CD84, GNG11, DNA2, ABCB5, TRIM44, CA1, BCL2L14, MRPS14, OTOR, METAP2, CFHR1, RHOG, HMGCLL1, DLX3, NCAPD2,
PRPSAP2, MEPE, MYT1L, KRT20, TYW3, IFT70B, NDUFS7, BCL2A1, TIMM10, NLRP1, FAM161B, COQ6, SKIC3, SAMD3, FILIP1L, LRIF1, DNAJC27, OR6C68, UBL4A, SH2D1A, OR8A1, ZNF217, CCDC169, PDHX, OLR1,
LIPK, FAIM, CCR5, FAM237B, MS4A6A, LPAR6, ELAPOR2, RPSA, BECN2, ZBTB8A, A1BG, ITGAD, OR4E1, MARCHF1, PCNX4, LAMA4, SLC38A1, DEPDC1, TPO, LTF, OMD, OSTM1, TRIM52, CYLC2, PALLD,
HBQ1, RBBP5, MFAP3L, RP9, CPNE9, PSMB2, APEX2, RNF19A, OR2J2, ACVR1B, MSRB2, DRD3, DDIT4L, PRDX4, UBE2V2, CD28, PGBD5, B4GALNT1, OPRK1, TAS2R4, DTHD1, CFAP52, TEFM, DDO, MAGEB6,
IMPACT, ANKS4B, SIRT4, FMO3, LSM14A, HRNR, NEIL3, TMEM62, ADAM29, GRXCR2, UBE2Z, RHOU, GNPNAT1, MORN4, KPTN, KITLG, NDUFA2, LIPT2, DCTD, ZFYVE27, CACNA1A, RPLP2, CCDC169-SOHLH2, SNRPN, ROBO1,
OR9A4, ABLIM1, CCDC54, KIF18B, POPDC3, KANK3, B3GALT2, ADGB, PRORP, GZMK, UPB1, CSRNP3, PCDHAC1, EPRS1, AGBL4, CBR4, ASTN1, SPTLC1, PPP1R2B, DOP1A, TBC1D20, CPNE4, GCA, OR2A12, MYNN,
KYNU, RNF13, OR8J3, MYH1, RABIF, AP4S1, OTUB2, OR2D3, OR4K2, OR6K3, FANCD2, TP53RK, LIAT1, PKIA, SYSRN, OR51T1, TCP10L, KRTAP3-3, SLTM, CCM2L, APMAP, ATP6V0A1, NT5C3A, COL4A5, EMD,
PCLAF, USP33, RBP4, ETS1, FDCSP, TUNAR, KIAA0408, PKD2L2, XRRA1, DDX59, MTG2, ZNF397, SCN4A, OR5AS1, CHGA, MEIOB, KCNE4, EFNA1, KIF27, CTAGE9, TMEM212, PRR27, DEFB105B, POGLUT2, FSHR,
ELMOD2, TLR8, PIGU, NES, MCFD2, SH3D19, OR4E2, OMA1, RBM33-DT, CAMK4, PRIM2, PSMD6, GP2, LNP1, CREB3L4, CRADD, ABCA8, LMNTD1, OR6C2, ACD, DNAJB13, KIF14, RFC4, PLAG1, FSHB,
STAT4, TSNAXIP1, GPR141, BTBD16, GARIN1A, LMCD1, ERCC5, TSSK4, RLIG1, AHRR, PCDHGA2, GNG4, ZNF143, GPR33, OR11H4, ENGASE, DEFB132, NDST3, MMS22L, ALDOB, SERPINB6, TDRD9, SPATS2, BMP2, PRM2,
FHL2, ARID5A, HSH2D, MAPK10, URB1, KIAA2012, CPXCR1, CIB3, ADAT2, FHIP1A, P3R3URF, ROS1, USP9Y, LPIN2, TAF6L, OLIG2, HAS2, PELI2, SPRY1, AP2S1, SND1, RBIS, MGAT5, OR6A2, KLRK1,
H2AC4, OR2A4, TEN1, CCDC15, LEAP2, CXCL13, PIAS1, EDEM2, HAO2, UCMA, FRRS1, PIK3C2B, CFAP74, ASXL2, SRRT, MFF, OR10AD1, JPT2, MAGED4, PCDHA2, PASD1, BRINP3, MAGEB2, ALMS1, OR1S2,
EIF1AX, CDKN3, OR51E1, MIB1, MMADHC, DNAAF10, PCDHA11, CLDN20, WTAP, TRIM25, GJA5, YTHDF3, RRM2, LYPD3, BMP5, DIP2C, AUNIP, PPP1R42, SPTSSB, PAM16, DNAI7, TTC6, GSN, PSME2, TTC32,
ITIH2, FCRL1, SPINK5, ACE2, MELTF, ZCWPW2, KPLCE, ABCA6, CSMD3, USP51, FBXW2, DPEP2NB, CADPS2, CSNK1G1, TRIP4, SLFN14, HS3ST1, DDX1, SLC9B1, ADHFE1, SMIM30, RERGL, ACMSD, LRRC63, OR52E2,
RIPK2, IL17F, PCDHB12, ALPK3, OR52B4, GCC2, TMEM192, MRPL9, MMP8, DCUN1D1, METAP1D, OR5B2, MGA, DSG2, CFAP276, MRPL11, MYOC, FFAR2, OTUD7B, DDI1, TEX9, ASPA, SRSF1, AP1G1, SLC39A10,
CACNA1F, LRRIQ4, SLC35F6, ANXA1, TMEM45A, GEMIN2, LMOD3, COL27A1, XDH, PMVK, GRIK5, BMP15, PFDN4, SLC25A19, HOXB2, SENP8, FABP6, RFX1, IFNK, LRFN3, TMEM81, GDNF, CD55, FAM216B, NDUFAF4,
ANKFN1, CDK4, MRPL30, TRAT1, CWF19L1, EPS8, GCG, PCDHA1, KCNH7, NPL, CATSPERE, OR51G2, SERPINB13, EFCAB7, SERPINB8, TANGO6, KBTBD7, KLHL6, OR2L8, ZNF233, SFTPA2, OR51A7, GBE1, ZNF831, CBX1,
DDX27, DOCK8, KLK6, DEFB116, SDCBP, OR6B3, TIRAP, SPRR3, ZNF655, PPP1R37, NUP54, CCDC80, HAGH, PCDHA10, RNF128, KLHL41, COX11, GPR183, MTDH, ACOT6, ARB2A, GHITM, FAM222B, GNAO1, HBS1L,
CLTA, CKM, IQCF1, TPGS1, TEDDM1, OLA1, NUBP2, OR52J3, STMN2, CXADR, CREBZF, ARPC2, TCTN2, UBAP1, HTATSF1, OR13F1, RNF148, OR51I1, GPR22, EPGN, KRTAP13-2, SYCP2, TMEM106A, SHISA2, OLFM4,
RNASEH1, NCR1, COPS5, CETN3, FAM107B, KIFAP3, ARID3B, OR2B11, CNPY2, RTP1, PRPF8, PSMA7, MRPL3, CNEP1R1, SERPINI2, ERN2, FSIP2, BCL11B, TBCEL, ATP1B4, THOC2, PRPS1L1, TFAP2D, TMPRSS11E, EPPIN,
GRIN3B, CMTM3, OR9H1, CD53, TYRP1, CYB5R1, APOBEC3H, NUP210L, OR11A1, SRPX2, GPR85, DESI2, IL13RA2, TRIM42, IFT88, PNKD, PCDHGA3, UROC1, AKIRIN2, SLC39A12, EPC1, IMPDH2, PCDHB2, TET1, ECT2,
FBXO21, BTF3L4, PRR5, WASL-DT, KANSL1, KLHDC10, SLC6A15, SNCAIP, ATP6V1B2, PLPP3, ANKRD49, TM9SF4, FAM178B, ATP13A2, PEX16, LARGE2, RDH16, LRRC8C-DT, VWA3B, MYL10, ATP8B3, DEPDC5, LRCH3, PZP, SARNP,
GPA33, SMIM20, NYAP2, PPP1R9A, TRIM58, OR52E6, TALDO1, AGFG1, TXNRD3, TENM2, PCDHB15, OR10H2, TMEM167A, TXNL1, WDR7, FBXL15, TYSND1, RAB29, GABRR2, FHL5, CLDN16, RCAN2, MRNIP, GTF2E2, ELOVL6,
SELENOO, BAZ2A, RGS9BP, PREX2, FEZF2, LZTS2, MED7, SAXO1, AGK, CSTF3, BBS7, SMPX, H2BW1, ZWINT, POLK, CNGA3, SLC28A2, MSR1, BIRC2, PLCXD2, AVIL, DNAAF3, PHGDH, HSPE1, WDR46,
PFDN6, IRAG2, SMARCAD1, DYTN, EFCAB14, NRIP2, SH3BGRL, KIAA2013, CCDC8, PKD1L1, ZNF839, CD226, LARP4, UTP23, GK2, ACOX2, JRKL, RAET1E, EIF4G3, FAM111A, AUH, SPINK6, FRMD7, CHMP4C, UBD,
CDRT4, PRLR, PPP1R21, ADIPOR1, PMCH, APOF, HINT3, PIRT, BLCAP, MTRF1, ANKRD66, PERM1, CEPT1, DRAM2, SLC7A13, KRT28, DPY19L2, KCNK13, PWP1, KRT34, COMMD5, IVD, CTLA4, TAS2R3, GOLPH3,
CNGA2, OVGP1, LDAH, WIZ, PAQR6, HROB, KCNH6, CRIM1, MRPL45, LOC112694756, SEL1L2, NONO, COLEC11, SEMA3A, MAIP1, GAL3ST3, CSTL1, NIPAL4, ANGPTL3, GPR17, FUNDC2, RAVER2, MTCL3, FAM110C, FBXW10,
TNIP3, RETN, GBGT1, NAT8, METTL4, ALDH1B1, ZIK1, PCDHGB7, FAM220A, SMIM10L3, VPS39, MS4A5, ART4, GRIPAP1, OR56A4, ZNF724, HNRNPM, HSPA14, MSANTD7, CD5L, ATOSA, DTD2, METAP1, NDUFS6, MRPL36,
TCERG1, MYBL1, PCBP2, SYT12, RAI2, COL15A1, INTS4, ADCYAP1, UPK3BL1, KIFC1, SH2D1B, CLEC16A, NDP, PRKRIP1, H2BC15, TNFRSF10D, AADAC, GK5, RESF1, ORM2, HOXB7, ABI3BP, KCNMB3, DERL1, CPA6,
LIN37, GSTM1, CD1D, BCHE, OR52M1, ARL17B, PLIN2, OR52P1, SLC30A8, SLAIN1, NRAS, FAM81B, TAF1B, SYVN1, RNASET2, ZCCHC7, OSBPL1A, GPR37, FNDC7, PSMA6, DCAF1, KIF4B, C1QTNF5, DLGAP2, CCDC192,
SCGN, TRPV1, OR10A4, PPARGC1A, MCMDC2, BCL2L12, DYNC1I2, HAUS2, LRRC57, OR1B1, DDI2, TRAF6, TAS2R39, WDR49, ALKBH8, IL10, CASK, RPL35, FGD1, AP1B1, SLC22A6, BLOC1S6, LYVE1, SCN2A, RABGGTA,
ERH, CDH12, SLC6A13, MTMR14, IFI44, PVRIG, CPA4, UGT1A7, TAAR9, SENP2, VPS72, AARD, SERPINA6, OR2A5, APBB1IP, IQCJ, ZNF365, SCGB2A1, CTSO, OR4D6, LGALS3, TPST1, TMEM17, TBPL2, RPS23,
RAB39B, SLCO1B1, PM20D1, REPIN1, RPUSD2, CRYBB2, CHAF1B, STX16, ACSM2B, FABP2, SLC25A48, PPP1R1C, NT5E, SDHD, MYOM2, OR13H1, DAPK2, MFAP1, TMEM207, CHRNE
